cytoplasmic side of lysosomal membrane
Sus scrofa, Gene Ontology annotations

The leaflet of the lysosomal membrane that faces the cytoplasm, including any protein embedded in, attached to, or peripherally associated with it.

Identifier: GO:0098574
Synonyms: external leaflet of lysosomal membrane; external side of lysosomal membrane
Parent terms: is a cytoplasmic side of membrane; part of lysosomal membrane
Aspect: cellular component
Evidence codes: IBA biological aspect of ancestor; IEA electronic annotation

Genes annotated directly (4):
- A0A5G2QYT7: is active in, IBA
- BORCS5 (BLOC-1 related complex subunit 5): is active in, IBA | located in, IEA
- CDIP1 (cell death inducing p53 target 1): is active in, IBA | located in, IEA
- NPC1 (NPC intracellular cholesterol transporter 1): is active in, IEA
